positive regulation of cell cycle (GO:0045787)
Danio rerio, FishEnrichr library GO Biological Process GeneRIF Predicted zscore

Set type: genes predicted for the term from their co-expression with genes already linked to it

Genes (51):
- atp6v0ca (ATPase H+ transporting V0 subunit ca)
- avp (arginine vasopressin)
- bmp10 (bone morphogenetic protein 10)
- cdh5 (cadherin 5)
- chd5 (chromodomain helicase DNA binding protein 5)
- cnbpb (CCHC-type zinc finger, nucleic acid binding protein b)
- dclk2a (doublecortin like kinase 2a)
- ddit3 (DNA damage inducible transcript 3)
- dll4 (delta like canonical Notch ligand 4)
- en1a (engrailed homeobox 1a)
- fabp7a (fatty acid binding protein 7, brain, a)
- fosl2 (FOS like 2, AP-1 transcription factor subunit)
- foxo1a (forkhead box O1 a)
- foxo4 (forkhead box O4)
- gab2 (GRB2 associated binding protein 2)
- gadd45ab (growth arrest and DNA damage inducible alpha b)
- get1 (guided entry of tail-anchored proteins factor 1)
- gna12a (G protein subunit alpha 12a)
- hes1 (hes family bHLH transcription factor 1)
- hspb7 (heat shock protein family B (small) member 7)
- igf2b (insulin like growth factor 2b)
- il6st (interleukin 6 cytokine family signal transduce)
- jdp2b (Jun dimerization protein 2b)
- klf6a (KLF transcription factor 6a)
- ltbp3 (latent transforming growth factor beta binding protein 3)
- maptb (microtubule-associated protein tau b)
- mcamb (melanoma cell adhesion molecule b)
- mdka (midkine a)
- msna (moesin a)
- nmu (neuromedin U)
- npy (neuropeptide Y)
- pdcd4b (programmed cell death 4b)
- pmaip1 (phorbol-12-myristate-13-acetate-induced protein 1)
- ptmaa (prothymosin alpha a)
- ptmab (prothymosin alpha b)
- rab1ab (RAB1A, member RAS oncogene family b)
- rab5aa (RAB5A, member RAS oncogene family, a)
- rab5ab (RAB5A, member RAS oncogene family, b)
- rhoab (ras homolog gene family, member Ab)
- rpl36 (ribosomal protein L36)
- scube1 (signal peptide, CUB domain, EGF-like 1)
- smad9 (SMAD family member 9)
- spi1b (Spi-1 proto-oncogene b)
- spry4 (sprouty homolog 4 (Drosophila))
- srgap2 (SLIT-ROBO Rho GTPase activating protein 2)
- stat6 (signal transducer and activator of transcription 6, interleukin-4 induced)
- tfpi2 (tissue factor pathway inhibitor 2)
- tgfb1a (transforming growth factor, beta 1a)
- tnfrsf1a (tumor necrosis factor receptor superfamily, member 1a)
- trib3 (tribbles pseudokinase 3)
- uqcrb (ubiquinol-cytochrome c reductase binding protein)
